Organism: Homo sapiens
Source: Harmonizome dataset GO Biological Process Annotations 2015
Set type: biological process

Genes (14):
- CAD (carbamoyl-phosphate synthetase 2, aspartate transcarbamylase, and dihydroorotase)
- CYP2C9 (cytochrome P450 family 2 subfamily C member 9)
- HTT (huntingtin)
- ARG2 (arginase 2)
- CEBPA (CCAAT enhancer binding protein alpha)
- ISCU (iron-sulfur cluster assembly enzyme)
- NAGS (N-acetylglutamate synthase)
- OTC (ornithine transcarbamylase)
- ASS1 (argininosuccinate synthase 1)
- SLC25A2 (solute carrier family 25 member 2)
- ARG1 (arginase 1)
- SLC25A15 (solute carrier family 25 member 15)
- CPS1 (carbamoyl-phosphate synthase 1)
- ASL (argininosuccinate lyase)

Gene list: nitrogen cycle metabolic process
A nitrogen compound metabolic process that contributes to the nitrogen cycle. The nitrogen cycle is a series of metabolic pathways by which nitrogen is converted between various forms and redox states; it encompasses pathways in which nitrogen is acted upon directly, such as nitrification, denitrification, nitrogen fixation, and mineralization. (Gene Ontology, GO_0071941)
Link: http://amigo.geneontology.org/amigo/term/GO:0071941
